Miura syndrome
Homo sapiens, Enrichr library Rare Diseases AutoRIF Gene Lists

Set type: genes associated with a disease
Resource: https://amp.pharm.mssm.edu/geneshot/

Genes (327):
LGALS3, MIP, GSS, MPO, PMS2, COL4A4, CD19, C2, RELA, AIDA, TRADD, CD33, FABP2, NUP98, CD2, MC4R, HOXA9, PRKN, C7, TF, FIP1L1, ANKK1, FASLG, GK, COIL,
ERG, OCRL, UBE3A, NFATC1, TAFAZZIN, KIT, CHAT, CD163, FOXL2, NSD1, SRY, TPO, MACROD2, MYD88, IHH, CLC, CCL8, ABCB1, PAX3, U2AF1, GZMB, CD14, TAT, NODAL, FOXC2,
ARC, SCD, HLA-A, ARX, CLCN5, KIN, APOA4, IGF1R, MPP7, CNNM4, CEBPA, RPS6, CGN, APC, CCR5, CSF1R, CHD5, SF3B1, COL4A3, NTRK1, FGFR1, CD40, TTPA, CD80, FDPS,
MUC5AC, SCN5A, SOX9, F3, C5, FLCN, IL10, AVP, STAT3, UCP1, TLR2, HOXA11, CA2, TGFB2, TLR4, PTH, GIP, GRB2, PDC, HOXA13, RCAN1, PAFAH1B1, TLR9, CDKN2A, TRH,
GAB1, CRP, GATA2, CA9, POMC, PITX2, GJB2, NFKBIA, PLA2R1, CDH1, FABP3, CCS, RBP2, RHOA, GAN, EVC, ABCC8, CYP3A5, IL27, DBP, RERE, CIITA, FLRT3, CYP2C19, CRH,
CGA, PRDM16, PSG3, PILRB, MEN1, KDR, THBS1, RARS1, RHO, SPINK5, LMX1B, NLRP1, CEL, KCNH2, EPOR, HLA-DRB1, PLAT, IFNG, TNFRSF1A, ADAM12, YAP1, FCGR2A, FMR1, RUNX1, MUC2,
PITX3, PSG2, MLH1, CASP3, NAIP, TLE5, PKLR, CD79A, AMH, MTOR, SARS1, RANBP1, THY1, PTEN, CXCR4, CD28, DSCAM, CD22, CETP, CAPS, HLA-DQB1, HMGB1, IL5, NPR2, CAST,
RND1, COMT, CPM, EGFR, IDE, KCNJ11, HSD11B2, KCNAB2, PITX1, FABP5, TLR3, CCL2, CBS, PRNP, PROX1, CEACAM1, IL6, EPHA2, PDGFRA, SCT, ACE, CD68, NPS, PI3, ATM,
ANGPTL4, PRKCZ, PTK2B, POLE, CD2AP, BRAF, SLC40A1, KCNJ2, MSH2, LRBA, HGF, CEACAM5, CD4, VEGFA, CUBN, ALB, PDGFRB, FUS, MOS, TNF, BLK, DDX10, CRKL, EEF1A1, MYH9,
CNP, CDK4, PIP, MSH6, ABO, SRC, CACNB3, DDHD1, ADAMTS13, TG, CD5, CALCA, SHH, ADIPOR2, MAPT, CIC, C3, HAL, SOX10, NMS, ABCG2, CLDN7, PML, EGF, NAV1,
PHOX2B, TP53, DENND2B, STS, CD44, FADD, LOXL1, EPO, NOS3, CRB2, PLG, PRL, MECOM, DLX1, CPZ, SIRPA, IL18, TBX5, GPT, CXCL9, BCR, DDC, HRAS, CXCL10, CCL3L1,
TBCD, HP, FABP1, FAM167A, FABP4, CDA, NACA, AMACR, SLC26A4, STAT1, NGF, TLR1, MAPK8, CAD, NOS2, CREB1, NKX2-2, PIR, CD7, PALM, PTPN22, NPPC, PTS, RIDA, ZEB2,
FOXP3, TGFB1, JAK3, GCK, TYR, RPE, NPHS1, GLUD1, GRN, FAS, POLI, HBA1, VWF, HLA-B, MUTYH, CLCNKB, CD34, CD1D, MECP2, GZMA, AMN, ITCH, PVALB, AQP1, LIF,
CCL5, UGT1A1
